Organism: Homo sapiens
Source: ChEA3 tissue library, fibroblast
Content: genes co-expressed with the factor in samples of this tissue

Co-expressed genes (300):
CFLAR, PEAK1, PDHA1P1, RP11-193I22.2, REL, ADAMTSL3, KIAA1328, FAM241A, SULT1B1, NUTF2P5, GCSAM, BLOC1S6, FRK, TMEM212, RP11-136F16.2, FAM228B, CFAP54, MTAPP2, CYSLTR1, KPNA5, SLFNL1, MORC4, WDPCP, FSIP2, PARP15,
NOPCHAP1, TANC2, RUNX1, TYRO3P, VMP1, FTO, MIPOL1, ATP9B, SFT2D2, CHD2, OR6C66P, TMEM45A, NFKBIZ, HNRNPRP1, SAMD4A, TBC1D8B, RASEF, ORC4, NEDD4, SERTAD2, RP11-98J23.1, SAMD11P1, CRIPTOP6, ASB3, ASTN2,
RP13-672B3.5, TUBB3P2, NFAT5, TMEM182, CYP3A5, HIVEP1, MAML2, METTL21A, TLE4, RASAL2, SMAD2, KRT18P57, MT-ND5, RP11-397P13.6, OR4F14P, INTU, CCDC125, RP11-192H23.4, ZNF217, PPP1R26P1, FAM204CP, CEP95, CLN5, NAV1, ODF2L,
EPC1, CDC42EP3P1, RP11-239C9.1, C4orf36, RYKP1, ABL2, IL1A, KYNU, SMG1P1, MESTP1, RP11-437B10.1, SMG1, SETP6, FRMD6, ATXN7, MARCKSL1P1, ABI2, AMDHD1, HLA-DQA1, HIVEP2, RP11-567G24.1, RPAP2, MEGF11, C15orf40, FNDC3B,
GOSR1, OPHN1, MTND4P12, MED13L, AC011999.1, SIPA1L1, TIGD1, RP11-445J14.1, KNOP1P2, MTCYBP18, FOSL2, KLF6, ETS1, RP11-274J7.3, PDE1C, DUSP1, ORC6, DIP2C-AS1, RP11-346C16.2, RP11-253M7.3, PCNX1, DPY19L2P2, RP11-17E4.1, ANKRD50, AL023806.1,
TFAP2A, RP11-848G14.5, WTIP, RP11-39E3.4, TMPPE, PGM5P2, ANKLE2, COBLL1, RBMS1, CXCL1, TPST2P1, CTB-75G16.1, NAV3, PRELID1P3, RNASE8, NOTCH2NLA, SLC25A2, ZNF264, RLIMP1, MTCO1P29, SOD2, KANSL1, MYORG, BMPR1AP1, RP11-56B16.1,
RP11-214J9.1, PABPC4L, BRD7P4, AKAP13, SPDYE16, DOCK10, SRGAP1, RP11-767L7.1, FEZ2, ZC3H11D, AAK1, RP11-153M7.3, KLRD1, MBD5, ARID1B, NFKB1, PCDHA4, MED13, HERC2P9, ZBED6, SMAD7, TNF, BBS5, CH17-472G23.4, DAB2,
DNM1P51, RP11-10O17.1, OR7E100P, RP11-823P9.3, RP11-87N3.6, ATP10B, TCF4, TBX3, HERC2P5, KRT8P9, ABHD17AP3, ARL17A, ZC3H12C, NCOA6, RBM33, PRDM2, INHBA, HERC2P8, GPR17, MED9, LRCH3, PAPPA, C2CD3, RP11-30L15.4, SLC38A9,
DNAJC10, AC012513.4, AKAP6, ZKSCAN8, ZFP36L1, MTCYBP3, LCOR, PPP1R1AP1, CFAP69, ACOT11, NUAK2, TAB2, PDE4B, DLC1, MYOCD, LRRC4, AC007256.5, AL136097.1, HNRNPA1P49, SLC25A39P1, SETD5, EXT1, CCN1, FMN2, WDFY2,
RIC1, STARD8, NBPF10, RP11-188C12.2, SPEN, ZFC3H1, RNF115, SMG1P7, DENND3, SLC4A7, EFHC1, L2HGDH, ZBTB12BP, GCNT7, GLIPR1L2, IRF1, RP11-174O3.3, ZNF471, SIAH1, RP11-775J23.2, PDLIM5, DOCK7, RP11-974F13.5, MARK2P8, IL6,
PATL1, ATF7, B4GALNT2, ZC3H12A, TCTN1, RP11-358D17.1, LUZP1, DPRXP5, AK3P5, LPP, XKR9, FRS2, TPM1, YOD1, GSG1, CACNA1C, ATXN1, RAPH1, XAF1, ZNF562, AGO3, NCOA3, KMT2A, PDE4DIP, MTRFR,
CLIP1, AMOTL2, ZNF445, OFD1P17, FMNL3, ATXN2, KCNB1, NRG1, UNC80, SSTR1, MICAL2, EYS, GPATCH2L, ERVFRD-1, TIPARP, RP11-395C17.1, NF1, SHROOM3, TRA2B, SZT2, CCSER2, TNS1, RP1-37M3.8, RBBP6, KANK1

Transcription factor: KLF7 (KLF transcription factor 7)
